Organism: Homo sapiens
Source: MSigDB 2026.2.Hs, GO cellular component

Members (35):
- SF3B6 (splicing factor 3b subunit 6)
- SF3B4 (splicing factor 3b subunit 4)
- PRP4K (pre-mRNA processing factor kinase PRP4K)
- SNRNP200 (small nuclear ribonucleoprotein U5 subunit 200)
- SNRPD2 (small nuclear ribonucleoprotein D2 polypeptide)
- SNRNP35 (small nuclear ribonucleoprotein U11/U12 subunit 35)
- SNRNP25 (small nuclear ribonucleoprotein U11/U12 subunit 25)
- SART1 (spliceosome associated factor 1, recruiter of U4/U6.U5 tri-snRNP)
- CENATAC (centrosomal AT-AC splicing factor)
- PRPF31 (pre-mRNA processing factor 31)
- PHF5A (PHD finger protein 5A)
- SF3B2 (splicing factor 3b subunit 2)
- PRPF3 (pre-mRNA processing factor 3)
- SCNM1 (sodium channel modifier 1)
- SF3B3 (splicing factor 3b subunit 3)
- SNRPD1 (small nuclear ribonucleoprotein D1 polypeptide)
- SF3B1 (splicing factor 3b subunit 1)
- SNRPG (small nuclear ribonucleoprotein polypeptide G)
- DDX23 (DEAD-box helicase 23)
- SNU13 (small nuclear ribonucleoprotein 13)
- SNRNP48 (small nuclear ribonucleoprotein U11/U12 subunit 48)
- ZMAT5 (zinc finger matrin-type 5)
- SF3B5 (splicing factor 3b subunit 5)
- SNRPF (small nuclear ribonucleoprotein polypeptide F)
- PDCD7 (programmed cell death 7)
- SNRPB (small nuclear ribonucleoprotein polypeptides B and B1)
- SNRNP40 (small nuclear ribonucleoprotein U5 subunit 40)
- TXNL4B (thioredoxin like 4B)
- SNRPE (small nuclear ribonucleoprotein polypeptide E)
- USP39 (ubiquitin specific peptidase 39)
- PRPF6 (pre-mRNA processing factor 6)
- PRPF4 (pre-mRNA splicing tri-snRNP complex factor PRPF4)
- SNRPD3 (small nuclear ribonucleoprotein D3 polypeptide)
- PRPF8 (pre-mRNA processing factor 8)
- EFTUD2 (elongation factor Tu GTP binding domain containing 2)

Set: GOCC_U12_TYPE_PRECATALYTIC_SPLICEOSOME
U12-type precatalytic spliceosome
Exact source: GO:0071016
